# Hyperlipoproteinemia Type IIa

Organism: Homo sapiens
Source: DisGeNET, curated associations
Class: Disease or Syndrome

Associated genes (16):
- LDLR (low density lipoprotein receptor): score 0.80; CTD, GENOMICS_ENGLAND, UNIPROT; 61 papers
- EPHX2 (epoxide hydrolase 2): score 0.61; CTD, GENOMICS_ENGLAND; 0 papers
- APOE (apolipoprotein E): score 0.60; CTD, UNIPROT; 4 papers
- ABCA1 (ATP binding cassette subfamily A member 1): score 0.52; CTD, GENOMICS_ENGLAND; 1 papers
- APOA2 (apolipoprotein A2): score 0.51; CTD, GENOMICS_ENGLAND; 1 papers
- GHR (growth hormone receptor): score 0.51; CTD, GENOMICS_ENGLAND; 0 papers
- APOB (apolipoprotein B): score 0.50; CTD; 1 papers
- PON1 (paraoxonase 1): score 0.39; CTD; 2 papers
- LPL (lipoprotein lipase): score 0.38; CTD; 1 papers
- CETP (cholesteryl ester transfer protein): score 0.36; CTD; 1 papers
- HMGCR (3-hydroxy-3-methylglutaryl-CoA reductase): score 0.34; CTD; 1 papers
- PON2 (paraoxonase 2): score 0.32; CTD; 1 papers
- APOA4 (apolipoprotein A4): score 0.31; CTD; 1 papers
- LIPC (lipase C, hepatic type): score 0.31; CTD; 1 papers
- APOC3 (apolipoprotein C3): score 0.30; CTD; 1 papers
- PPP1R17 (protein phosphatase 1 regulatory subunit 17): score 0.30; CTD; 0 papers

UMLS: C0745103
